microRNA set: negative regulation of RNA interference
Species: Homo sapiens
Database: miEAA, miRPathDB GO Biological process mature

microRNAs (1):
- hsa-miR-3605-5p
